microRNA set: NDUFA12P1
Species: Homo sapiens
Database: miEAA, NPInter mature

microRNAs (3):
hsa-miR-199b-5p hsa-miR-129-5p hsa-miR-199a-5p
